serine-type endopeptidase activity (GO:0004252)
Mus musculus, miEAA, GO Annotations indirect mature

microRNAs (88):
- mmu-miR-10a-5p
- mmu-miR-10b-5p
- mmu-miR-1192
- mmu-miR-124-3p
- mmu-miR-129-1-3p
- mmu-miR-129-2-3p
- mmu-miR-132-3p
- mmu-miR-149-5p
- mmu-miR-15a-5p
- mmu-miR-17-5p
- mmu-miR-181a-5p
- mmu-miR-1896
- mmu-miR-1905
- mmu-miR-190a-5p
- mmu-miR-1952
- mmu-miR-195a-5p
- mmu-miR-1971
- mmu-miR-1981-5p
- mmu-miR-19b-3p
- mmu-miR-204-5p
- mmu-miR-212-3p
- mmu-miR-21a-5p
- mmu-miR-223-3p
- mmu-miR-24-3p
- mmu-miR-25-3p
- mmu-miR-28b
- mmu-miR-28c
- mmu-miR-296-3p
- mmu-miR-297b-3p
- mmu-miR-298-5p
- mmu-miR-3064-5p
- mmu-miR-3082-5p
- mmu-miR-3085-3p
- mmu-miR-3087-3p
- mmu-miR-3103-3p
- mmu-miR-3110-5p
- mmu-miR-32-5p
- mmu-miR-320-3p
- mmu-miR-325-3p
- mmu-miR-329-3p
- mmu-miR-339-5p
- mmu-miR-340-5p
- mmu-miR-344d-3p
- mmu-miR-344e-3p
- mmu-miR-3470a
- mmu-miR-3470b
- mmu-miR-3473d
- mmu-miR-362-3p
- mmu-miR-362-5p
- mmu-miR-363-3p
- mmu-miR-367-3p
- mmu-miR-381-3p
- mmu-miR-382-5p
- mmu-miR-410-3p
- mmu-miR-466a-3p
- mmu-miR-466d-3p
- mmu-miR-466d-5p
- mmu-miR-466e-3p
- mmu-miR-466f-3p
- mmu-miR-466i-3p
- mmu-miR-466i-5p
- mmu-miR-466k
- mmu-miR-466l-5p
- mmu-miR-466m-3p
- mmu-miR-466n-3p
- mmu-miR-466o-3p
- mmu-miR-466q
- mmu-miR-467f
- mmu-miR-467g
- mmu-miR-495-3p
- mmu-miR-5101
- mmu-miR-5112
- mmu-miR-5125
- mmu-miR-5133
- mmu-miR-539-3p
- mmu-miR-543-3p
- mmu-miR-590-3p
- mmu-miR-664-3p
- mmu-miR-666-3p
- mmu-miR-669f-3p
- mmu-miR-669m-3p
- mmu-miR-674-5p
- mmu-miR-696
- mmu-miR-712-5p
- mmu-miR-759
- mmu-miR-9-5p
- mmu-miR-92a-3p
- mmu-miR-92b-3p
